Organism: Homo sapiens
Source: Harmonizome dataset HMDB Metabolites of Enzymes
Set type: metabolite
Association: protein-metabolite associations by manual literature curation
Measurement: association by literature curation

Genes (34):
APOA1 APOA4 APOA5 APOB APOC3 APOE CD36 CEL CES1 CETP CPT1A CPT1B CPT2 DGAT1 DGAT2 LIPA LIPC LIPE LIPF LIPG LPL MGLL MOGAT1 MOGAT2 MOGAT3
MTTP P4HB PLB1 PNLIP PNLIPRP1 PNLIPRP2 PNPLA3 PNPLA4 SLC27A1

Gene list: TG(20:3n6/22:5(4Z,7Z,10Z,13Z,16Z)/20:5(5Z,8Z,11Z,14Z,17Z))
Link: http://www.hmdb.ca/metabolites/HMDB53925
